Organism: Saccharomyces cerevisiae S288C
Source: Saccharomyces Genome Database phenotype annotations

Genes whose perturbation gives this phenotype (10):
- SIT4 (type 2A-related serine/threonine-protein phosphatase SIT4): null, classical genetics PMID:16764994
- MTO1 (tRNA modification protein MTO1): null, classical genetics, O2 consumption is decreased, although respiratory growth on glycerol is wild-type PMID:15509579; null, classical genetics, permissive temperature (28°C), decreased respiratory rate, but normal respiratory growth on oxidative carbon sources PMID:22608499
- SYM1 (ethanol metabolism protein): null, classical genetics PMID:16582910; reduction of function, classical genetics PMID:16582910
- MIX14 (Mix14p): null, classical genetics, O2 consumption is decreased, although respiratory growth on glycerol is wild-type PMID:19703468
- OMA1 (metalloendopeptidase): null, classical genetics, ability to grow on nonfermentable carbon sources decreases after 8 days in stationary phase PMID:26365306
- MIX17 (Mix17p): null, classical genetics, O2 consumption is decreased, although respiratory growth on glycerol is wild-type PMID:19703468
- MRX9 (Mrx9p): overexpression, classical genetics, delayed adaptation to the diauxic shift and respiratory metabolism PMID:35779633
- YIA6 (NAD+ transporter): overexpression, classical genetics, postdiauxic phase, maximal oxygen consumption rate increased relative to wt; net respiration lower due to higher non-ph PMID:30619489
- HAP4 (transcription factor HAP4): overexpression, classical genetics, results in respiration at a rate of 150% of what is observed in wt cells during growth, and at 50% o PMID:28357370
- MSS1 (Mss1p): null, classical genetics, O2 consumption is decreased, although respiratory growth on glycerol is wild-type PMID:15509579

Phenotype: respiratory metabolism: abnormal
Growth with energy derived from respiration; growth on a non-fermentable carbon source. Examples of non-fermentable carbon sources include glycerol, ethanol, and lactate.
